# borate efflux transmembrane transporter activity

Organism: Aspergillus nidulans FGSC A4
Source: Gene Ontology annotations
Aspect: molecular function
Evidence codes: IBA biological aspect of ancestor

Enables the transfer of borate from the inside of the cell to the outside of the cell across a membrane.

Genes annotated directly (1):
- ANIA_04904 (anion exchange family protein): enables, IBA

Identifier: GO:0080139
Parent terms: is a efflux transmembrane transporter activity
